# mRNA cleavage and polyadenylation specificity factor complex (GO:0005847)

Organism: Caenorhabditis elegans
Source: WormEnrichr library Coexpression Predicted GO Cellular Component 2018
Set type: genes predicted for the term from their co-expression with genes already linked to it

Genes (36):
- ani-1 (Anillin-like protein 1)
- bmk-1 (Kinesin-like protein)
- bub-3 (Mitotic checkpoint protein bub-3)
- cdl-1 (Histone RNA hairpin-binding protein)
- crn-1 (Flap endonuclease 1)
- cyk-4 (Rac GTPase-activating protein 1)
- dpl-1 (Transcription factor dpl-1)
- dsh-2 (DiSHevelled related)
- efl-1 (E2F/DP family winged-helix DNA-binding domain-containing protein)
- F33H2.3 (Acidic leucine-rich nuclear phosphoprotein 32-related protein 1)
- hcp-6 (Condensin-2 complex subunit hcp-6)
- hel-1 (Spliceosome RNA helicase DDX39B homolog)
- icp-1 (Inner centromere protein ARK-binding domain-containing protein)
- isw-1 (Chromatin-remodeling complex ATPase chain isw-1)
- kbp-2 (Mediator of RNA polymerase II transcription subunit 21)
- lin-53 (putative histone-binding protein lin-53)
- lin-65 (ML domain-containing protein;RING-type domain-containing protein;uncharacterized protein)
- mcm-4 (DNA replication licensing factor mcm-4)
- mis-12 (uncharacterized protein)
- npp-10 (Nuclear pore complex protein Nup98)
- pcn-1 (Proliferating cell nuclear antigen)
- pig-1 (Maternal embryonic leucine zipper kinase)
- rnp-5 (RRM domain-containing protein)
- ruvb-1 (RuvB-like 1)
- sdc-1 (C2H2-type domain-containing protein;Zinc finger protein sdc-1)
- srrt-1 (Serrate RNA effector molecule homolog)
- swsn-2.2 (SWI/SNF chromatin-remodeling accessory subunit 2)
- T07F8.4 (ELM2 domain-containing protein)
- taf-6.1 (TAF (TBP-associated transcription factor) family;TAF6 C-terminal HEAT repeat domain-containing protein;Transcription initiation factor TFIID subunit 6)
- tba-1 (Tubulin alpha chain)
- tdp-1 (Tar DNA-binding protein homolog 1)
- tipn-1 (Protein TIPIN homolog)
- ung-1 (Uracil-DNA glycosylase)
- wapl-1 (WAPL domain-containing protein;Wings apart-like protein homolog 1)
- wdr-5.1 (WD repeat-containing protein wdr-5.1)
- zen-4 (Kinesin-like protein)
